Transcription factor: ZNF562 (zinc finger protein 562)
Species: Homo sapiens
Database: ChEA3 tissue library, breast
Content: genes co-expressed with the factor in samples of this tissue

Co-expressed genes (300):
ATXN3, ASB3, WDPCP, KPNA5, NOPCHAP1, FRK, RPAP2, SULT1B1, ACOT11, KLRD1, ODF2L, INTU, MIPOL1, TOGARAM2, ANKRD36BP2, FAM241A, ZNF445, TMEM212, CCDC125, ORC4, BLOC1S6, ZNF519, ADAM32, MTRFR, CDKL5,
TMEM45A, FGF13, CSPG4P12, MORC4, CLN5, POLR1HASP, APOL4, CFAP69, HLA-DQA1, ATP9B, ALG11, ERVW-1, CYB5R5, STK33, FTO, LCLAT1, CYB5R4, FSIP2, CFLAR, RPS6KA5, SHPRH, ZNF891, CCDC144A, PCDHA4, CCDC122,
MTO1, TCAF2, ZNF670-ZNF695, ZNF471, UNC80, TBC1D32, ASTN2, MYLK3, AL023806.1, PARP15, ZNF506, ZNF493, C4orf36, ATP10B, WTIP, TIGD1, SLC35E3, OPHN1, SLFN12L, HTN1, LRIG2, ZSCAN30, NEDD4, PPIP5K2, GSG1,
EYS, AKR1B15, ZNF383, ABCC9, CYP3A5, GABPB2, CCDC30, PLEKHA5, RP11-455G16.1, GALR1, CA5A, ZNF621, XRCC2, COL28A1, CCDC169, HELB, RP11-484L7.2, RP11-153M7.3, REL, CHST12, ZNF280D, TCTN1, AGO3, RP11-111M22.2, KIAA1328,
ADCY2, ZKSCAN3, XKR9, FAM228B, MCF2L2, ZNF440, DNAL1, TMEM182, L2HGDH, SFT2D2, AC109486.1, AC073333.1, GNRHR2, CECR7, PUS7L, ZNF793, OLA1P3, GYG2P1, GLIPR1L2, TMEM192, CYSLTR1, GADL1, CAPS2, FCRL5, ZNF37BP,
CRYBB2P1, ZNF264, CASP10, KCNV1, INO80C, EPPIN, SHISA9, CACNB4, ZNF37A, C4BPB, ARL10, B4GALNT2, AC004813.1, MPV17L, SMAD2, PPP5D1P, TRMT9B, ZNF154, TMC2, TTC34, AL136097.1, RP5-1000K24.2, ZNF829, TBC1D8B, HERC2P8,
RP11-74M13.4, CTCFL, RP11-169L17.3, LYRM7, AC008072.1, HERC2P5, PATE4, GRAMD4P3, ZNF8, FBXO15, CMSS1, ZC3H11D, ASPA, LDHAL6CP, AF111168.1, GK5, SLC38A6, IGFL4, CCDC90B, TMEM236, FBXL2, AC009060.1, EPB41L4A, TPH2, HLA-L,
ANKRD20A19P, TOR1AIP2, ZNF667, KIR3DX1, ZNF765, RP11-749H20.3, AC017081.1, AC017081.3, ZNF850, XPNPEP3, GSTO2, KLHL33, RAD51D, YIPF4, UGGT2, ACBD7, RASEF, PGM5P2, SZT2, HNRNPA1P54, SLC4A5, AP002962.1, TFPI, C2orf92, DYNAP,
HHLA1, HINFP, SCAI, EFCAB6, TEX35, LRRC57, HTN3, RP11-504P24.3, BCO2, PGBD2, MAB21L3, SAG, PEAK1, RP11-124L9.2, ZNF549, CFAP54, POU5F2, THAP6, LRRK1, NPAP1, AC079753.4, SCART1, DMAC2L, CTD-2311M21.2, ZNF674,
ABCA9, CFAP92, CHST6, MAPKAPK5, AP4S1, GTF2IRD2, ACSM2A, CYP46A1, ABRAXAS1, ZNF480, ADAMTSL3, RP11-10O17.1, EFCAB3, DPY19L2P2, LINC00680, ARHGAP28, FAM47E, OR7E94P, ZNF611, ARHGAP15, RP11-307A17.2, TPM3P9, CNKSR3, AC000367.1, ATP6V0A2,
USP33, METTL2B, SLC9A4, CHRNA7, TEX9, RP11-47I22.4, CORIN, SPATA6L, HSD17B2, OPA3, ZNF430, RNF125, C2CD3, SLC6A20, NPIPB4, C5AR2, DDHD1, FGGY, ALPK1, ARL17A, MMS22L, FAM169BP, REXO1L1P, RP1-274L7.4, RP11-536C10.3,
HEMK1, ZNF605, RDH16, STK3, DRAXIN, SPTLC3, ZNF225, EFCAB12, ZNF773, SULT1C5P, REV3L, ZNF439, ZNF713, CCT6B, ZNF268, MDM4, CATSPER2, ACSM2B, TMEM67, SLC25A16, EFHC1, PAAF1, C2orf81, SPINK9, ROCK1P1
